Organism: Mus musculus
Source: singleCellBase
Tissue: Synovium

Markers, PMID 31142839 (2):
H2-Aa, H2-Ab1

Cell type: Erythrocytes, Synovium
Papers: Distinct fibroblast subsets drive inflammation and damage in arthritis
